Compound: EPALRESTAT
Species: Homo sapiens
Database: DGIdb

Targets (5):
- AKR1B1 (aldo-keto reductase family 1 member B): inhibitor; ChEMBL, TTD
- CYP4A11 (cytochrome P450 family 4 subfamily A member 11): inhibitor; GuideToPharmacology
- MAPT (microtubule associated protein tau): DTC
- SLC5A7 (solute carrier family 5 member 7): DTC
- VDR (vitamin D receptor): DTC
